# Interstitial lung disease

Organism: Homo sapiens
Source: Harmonizome dataset GWAS Catalog SNP-Phenotype Associations
Set type: phenotype
Association: gene-phenotype associations by manual GWAS curation
Measurement: genetic association by data aggregation from genome-wide association and other genetic association studies

Genes (15):
- MUC2 (mucin 2, oligomeric mucus/gel-forming)
- DSP (desmoplakin)
- TERT (telomerase reverse transcriptase)
- MAPT (microtubule associated protein tau)
- LRRC34 (leucine rich repeat containing 34)
- DPP9 (dipeptidyl peptidase 9)
- IVD (isovaleryl-CoA dehydrogenase)
- FAM13A (family with sequence similarity 13 member A)
- ATP11A (ATPase phospholipid transporting 11A)
- LOC100128334 (gap junction protein gamma 3 pseudogene)
- STN1 (STN1 subunit of CST complex)
- CSMD1 (CUB and Sushi multiple domains 1)
- DEPTOR (DEP domain containing MTOR interacting protein)
- CTNNA3 (catenin alpha 3)
- NOTCH4 (notch receptor 4)

Link: https://www.ebi.ac.uk/gwas/search?query=Interstitial lung disease
